Set: PMC8899079-Table1.XLSX-B-Up-proteins-Gene
Species: Homo sapiens
Database: Enrichr library Rummagene signatures
Study: PMC8899079
Set type: gene sets mined from supplementary tables of open-access papers
Resource: https://rummagene.com/

Labelled up (512):
PLSCR1, MAP1A, CAPG, CYBA, SVIL, S100A8, SMC4, IKBIP, CEACAM5, TIA1, TNS1, FSCN1, C2, LCN2, NUDT1, TAGLN2, FTSJ3, UBL4A, LMCD1, ELMO2, TUBB3, LIMS1, CARM1, PFDN4, ACTA2,
SLC3A2, COL12A1, AEBP1, NDE1, TIGAR, PRMT3, ATAD3B, TFRC, SPARC, CPNE1, ACSL1, SP100, FAT1, DOCK9, PLXDC2, WDR75, SERPINE2, S100A9, NSDHL, RCN3, ITGAM, LPCAT1, VSNL1, TUBB6, LAMB1,
FBLN2, UPP1, XRN2, COL1A2, FN1, PCOLCE, LASP1, SEC23A, STAU1, CDK1, PLEC, NEXN, ITGB5, DTX3L, POLR1B, PXDN, LUC7L, UNC13D, PSG8, LAMA4, UTP18, UTP15, AIDA, ABCD1, NDC1,
VCAN, KLC1, P3H3, DDX27, MRC2, PUM1, SERPINB5, THBS4, BAG2, FUT8, EEPD1, MYL1, FKBP9, RAB23, CSRP2, CDK4, MMP9, TRPV2, UBE2H, WDR12, ISLR, METTL1, PLOD2, FKBP10, SPOUT1,
GPD1, LRP1, FLNC, RECQL, ATAD3A, FXR1, CSE1L, SORBS1, MEAK7, SETD7, EBNA1BP2, NAP1L1, FCGR3B, IMPDH1, SNX8, ITGA5, SLC2A14, ITGAX, COL15A1, OSBPL3, SBNO1, SPECC1L, COPZ2, MAGED2, HIP1,
DEFA5, SLC2A3, ANXA3, WDR36, TLN1, IPO7, ALDOC, RBM26, FKBP7, PALM2AKAP2, PKM, CD109, ENPP1, MMP2, GTPBP4, MTHFD1L, GBP3, FHL2, NPM3, WDR43, LRCH1, SPATS2L, NOSIP, DPYSL3, NOP2,
PSG9, CDA, P4HA1, PI4K2A, LAMA3, NIP7, CRELD1, HNRNPDL, TRIO, CAMP, PPP1R18, SAMD4B, MPO, SMTN, F9, WDR3, ICAM1, APP, RBM17, CILP, UBR5, LTBP1, CCDC80, PRAF2, CSRP1,
PLOD1, PSG7, TYMP, IRF9, NFKB2, CNN3, ACTN1, CEACAM6, BAZ1A, CALU, COL5A1, NPC1, BMS1, PPFIA1, LACTB2, RRP7A, LPGAT1, ZYX, EPS8, ITGA11, GUCY1A1, P4HA2, HSPH1, MMRN2, HECTD1,
SELENOM, FOXK1, SPTBN2, RRP7BP, IGBP1, GNB1L, CGGBP1, YAP1, LTBP2, LRSAM1, IGBP1C, ITGAV, FAP, NASP, RASA1, NCAPG, APOL2, PADI4, CRTAP, LMO7, DIS3, PGAM5, PYCR2, LARP1, NCF2,
CNN2, PDLIM4, SLC7A5, MTMR9, RAB31, AGO2, GPC1, IFITM2, NOC4L, MMP14, PRTN3, PARP9, CEACAM1, PPFIBP1, GPC4, DPY19L1, DDX5, HTRA1, MYH10, TPM1, NUDCD1, PXN, PLOD3, IFITM3, DENR,
RPL26L1, MXRA7, IGFBP7, ANTXR1, ALDH4A1, THY1, CDK2, PARP12, PUM3, TGFB1I1, ENAH, RPL26, PLIN2, ARAP1, NKRF, MFAP2, SNX18, DDX21, TSR1, CNN1, S100A11, YBX3, WDR4, TNS3, EFEMP2,
RABEPK, FNDC3B, MAPRE1, PSG3, CFAP43, COL4A2, CALD1, BAG3, RTN4, ASPH, KPNA2, PWP1, RNF213, LRRFIP1, FMOD, MPRIP, PSG1, NXN, ATAD3C, DYSF, XPOT, GREM1, RSU1, STK38L, CEBPZ,
CYP2S1, ALOX5AP, BRIX1, MLF2, MACF1, NUP210, COLGALT1, CDH11, ITGB3, NRP1, TBC1D10B, QSOX2, DLGAP4, TNC, EMG1, ANKRD22, FILIP1L, NEBL, MAD1L1, TMTC3, DBN1, RHOB, SYNM, TOMM34, PDLIM5,
CLASP1, ABCC1, NUP188, DPEP1, PROM1, SIRPA, INTS6, SUMO2, LYZ, INTS13, PDCD11, SH3PXD2B, HSPG2, NOL10, IFIT3, PES1, LAMC2, STAT2, OGT, PPP1R14B, AHNAK2, GPX3, PAK1IP1, PLS3, PAWR,
MICAL2, BRAP, ENG, DUSP3, FLNA, PSMG4, P3H1, PPP1R12C, TEX10, NAT10, PDLIM7, CYBB, IFIT1B, MFGE8, RAI14, POP7, RCN1, NUDT4, TAF6, PDGFRB, POP1, VAMP7, MNDA, WFS1, SQSTM1,
RBPMS, ZPR1, HSF1, YY1, PLSCR3, PYHIN1, APOL1, AASDHPPT, AGRN, NLN, INPPL1, SLC12A4, HOOK3, NID1, MICALL1, MYOF, CORO1C, RTF2, DAPK3, GLRX3, C1R, PDLIM3, ITGA2, HSPA4L, NID2,
ERO1A, SERPINH1, PML, MYL9, PARP14, FHL3, STAT1, PLEK2, VWA1, NCDN, CLIC4, EFEMP1, NCEH1, UQCC1, SLC2A1, SOD2, DOCK6, ELANE, ADI1, TOM1, HSPB1, TIMP1, ZC3HAV1L, TMCO1, SBSPON,
INPP4B, OAS2, CTPS1, LYAR, PDLIM2, G6PD, CEMIP2, SLC16A3, COL16A1, PTPN12, OSBPL8, NAA25, ARHGAP1, SULT2B1, TMEM106B, HEATR1, BOP1, SFXN3, DOCK11, PACS1, EOGT, TAGLN, GBP2, CDK5, HK3,
CCDC50, LTF, DDX24, MUC13, CDX2, SLC25A22, AFAP1, FCER1G, GPRC5A, THBS2, GPC6, COL4A1, TCIRG1, GBP1, CD40, NT5C2, FBLN5, SHMT2, PYCR1, DDX56, ALDH3B1, ILK, DNAJC10, TCOF1, DDX47,
PSG6, CEACAM7, OAS3, CLIP1, MIPEP, PTK7, PALLD, SERPINB8, PSG4, ITGB2, ATP6AP2, TPM4, SKAP2, ITGA2B, ISG15, KIF3B, IFIT1, LDHA, FCGR3A, NNMT, PTGIS, CTTN, LAMC1, SMC2, C1S,
WDR74, TOP2A, XPO5, LRRC8A, AGTRAP, ACSL4, CD276, PTPRJ, BRAT1, NUP37, TGFBI, MOXD1
